Frontonasal dysplasia
Homo sapiens, Enrichr library Rare Diseases AutoRIF ARCHS4 Predictions

Set type: genes associated with a disease
Resource: https://amp.pharm.mssm.edu/geneshot/

Genes (200):
ABL1, ACIN1, ACTN1, ACTN4, ADAM9, ADGRA2, AFAP1, AFF4, AMOTL1, ANKRD52, AP3D1, ARHGAP35, ARHGEF11, ARHGEF17, ASXL1, ATN1, ATRN, BCAR1, BLTP2, CALD1, CALR, CALU, CARM1, CAVIN1, CCND1,
CD248, CD276, CDC42BPB, CENPB, CHD4, CHPF2, CKAP4, CLIC4, CLMP, CLTC, CNOT12, COL12A1, COL16A1, COL1A1, COL5A1, COL5A2, COL6A1, COL6A2, CRIM1, CRTAP, CTNNA1, CYFIP1, CYTH3, DAG1, DDR2,
DOCK1, DYNC1H1, EFEMP2, EHD2, EIF4G1, EMILIN1, EPB41L2, ERF, EVC, EXT1, FAM168B, FBXL19, FERMT2, FKBP10, FLNA, FLNB, FN1, FRMD6, FSTL1, GALNT2, GANAB, GAS6, GBF1, GCN1, GNB1,
GNG12, GPC1, GPR107, GTF3C1, HDLBP, HEG1, HUWE1, ICMT, INCENP, INPPL1, INTS1, IPO7, ITGB1, ITGB5, KDM5C, KHSRP, KIRREL1, LAMB1, LAMB2, LAMC1, LMNA, LMNB2, LOX, LOXL1, LOXL2,
LRP1, LRRC59, LTBP2, LZTS2, MAP4, MARVELD1, MEGF8, MLEC, MMP14, MMP2, MPRIP, MRC2, MXRA8, MYH9, MYO1B, MYO1C, MYOF, NACC1, NCOR2, NDST1, NFATC4, NFE2L1, NIBAN2, NID1, NOMO1,
NOP9, NOTCH2, OSMR, P3H3, PARVA, PCOLCE, PDGFRB, PIP5K1A, PKM, PLCG1, PLOD1, PLOD3, PLXNA1, PLXNB2, POFUT1, POFUT2, PRPF8, PRRC2A, PRRC2B, PRRX1, PTK7, PTPN11, PTPRK, PXDN, RAB11FIP5,
RAD23B, RAI14, RRBP1, SASH1, SCAF1, SCARF2, SEC61A1, SELENON, SEPTIN10, SERPINH1, SH3BP4, SH3PXD2A, SH3PXD2B, SHC1, SKI, SLC12A4, SLC38A2, SLC39A7, SLC4A2, SLC7A1, SMG5, SNX33, SPTAN1, SPTBN1, SUPT6H,
SURF4, SYDE1, TAOK2, TBC1D16, TEAD1, THBS1, TIMP2, TNPO1, TPM4, TRAM2, TRIO, TRIP12, TRRAP, TTYH3, U2AF2, UBE3C, UBFD1, UBR4, UPF1, VASN, VCL, WWC2, YAP1, ZC3H7B, ZDHHC5
